Organism: Homo sapiens
Source: Enrichr library Virus-Host PPI P-HIPSTer 2020
Set type: human proteins that interact, or are predicted to interact, with a virus or viral protein
Resource: http://phipster.org/

Genes (41):
APP, ATM, BAG3, BRCA1, CD8A, CSNK2A1, DDX3X, DHX9, DNAJC14, ELAVL1, EP300, FN1, FYN, GRB2, HSPA4, ITGA4, LILRB1, NPM1, PAICS, PFAS, RB1, RBL1, RBL2, SFN, SQSTM1,
SRC, STAT1, STAT3, SUMO2, TARS1, TERF1, TERF2, TK1, VARS1, VCP, YWHAB, YWHAE, YWHAG, YWHAH, YWHAQ, YWHAZ

Set: Hepatitis C virus subtype 1b NS3 protease/helicase
